RNA cap trimethylguanosine synthase activity
Arabidopsis thaliana, Gene Ontology annotations

Catalysis of two successive methyl transfer reactions from AdoMet to the N-2 atom of guanosine, thereby converting 7-methylguanosine in an RNA cap to 2,2,7 trimethylguanosine.

Identifier: GO:0071164
Synonyms: cap hypermethylase activity; RNA trimethylguanosine synthase activity
Parent terms: is a RNA methyltransferase activity; is a S-adenosylmethionine-dependent methyltransferase activity
Aspect: molecular function
Evidence codes: IBA biological aspect of ancestor; IGI genetic interaction

Genes annotated directly (3):
- AT1G30545 (S-adenosyl-L-methionine-dependent methyltransferase superfamily protein): enables, IBA
- AT1G30550 (S-adenosyl-L-methionine-dependent methyltransferase superfamily protein): enables, IBA
- AT1G45231 (S-adenosyl-L-methionine-dependent methyltransferases superfamily protein): enables, IGI with SGD:S000006078 PMID:28495891; IBA
